BIOCARTA_TH1TH2_PATHWAY
Rattus norvegicus, MSigDB C2, Enrichment Map gene sets

Note: members projected from human orthologs

Genes (19):
Cd28 Cd40 Cd40lg Cd86 Ifng Ifngr1 Ifngr2 Il12a Il12b Il12rb2 Il18 Il18r1 Il2 Il2ra Il4 Il4r Nr1i2 RT1-Da RT1-Db1
